Disease: Popliteal pterygium syndrome
Species: Homo sapiens
Database: DisGeNET, all sources
UMLS: C0265259
Class: Disease or Syndrome

Score 0.3 or more (1):
IRF6

Score 0.1 to 0.3 (1):
- RIPK4 (receptor interacting serine/threonine kinase 4)

Score below 0.1, mostly text-mined (18):
FBXO7, AVP, B3GLCT, ACTB, FAS, AQP2, AVPR2, CHUK, IFNG, CXCL8, IL10, MEFV, KITLG, NHLH1, PRKN, POFUT2, MUL1, CBLL2
